# MAPK4

Organism: Homo sapiens
Source: miEAA, miRTarBase mature

microRNAs (2):
- hsa-miR-127-3p
- hsa-miR-335-5p
